Organism: Homo sapiens
Source: MSigDB 2026.2.Hs, GO cellular component

Members (82):
ADD3, AGO3, BLM, BRCA1, BRCA2, BRD4, C14orf39, C1orf146, CCNB1IP1, CDX2, CHEK1, CHMP1A, DMC1, DNMT3L, FAM9A, FAM9B, FAM9C, FKBP6, H2AX, H3-4, HORMAD1, HORMAD2, HSPA2, HUS1, HUS1B,
IHO1, KASH5, KIFAP3, LRPPRC, M1AP, MEI4, MLH1, MSH4, NCAPG, NCAPG2, NCAPH, NEK2, NIFK, NOL6, P3H4, PLK1, PSMC3IP, RAD1, RAD21, RAD50, RAD51, RAD9A, RAD9B, RCC1, REC114,
REC8, RGS12, RNF212, RNF212B, RPA1, RRS1, RSPH1, SHOC1, SMC1A, SMC1B, SMC2, SMC3, SMC4, STAG3, SUN2, SUV39H1, SYCE1, SYCE1L, SYCE2, SYCE3, SYCP1, SYCP2, SYCP2L, SYCP3, SYN1,
TEX11, TEX12, TOPBP1, TTN, TUBG1, UBE2I, WAPL

Gene set: GOCC_CONDENSED_NUCLEAR_CHROMOSOME
condensed nuclear chromosome
Exact source: GO:0000794
